Organism: Homo sapiens
Source: Harmonizome dataset DGIdb Drug Targets 2026
Set type: drug
Association: protein-drug associations by data aggregation and curation
Measurement: association by data aggregation

Genes (24):
LTF, SLC18A1, SLC18A2, GNRH1, TAC1, HGF, NT5E, LPL, TYMS, TRPV1, PTGS2, ABCB1, THPO, MPHOSPH8, CBX1, ATAD5, BAZ2B, KCNH2, CYP3A4, MAPT, KDM4A, GMNN, EHMT2, AR

Gene set: RESERPINE
An alkaloid found in the roots of Rauwolfia serpentina and R. vomitoria. (Chemical Entities of Biological Interest Ontology, CHEBI_28487)
Link: https://dgidb.org/results?searchType=drug&searchTerms=RESERPINE
